# pyrimidine nucleoside metabolic process

Organism: Schizosaccharomyces pombe
Source: Gene Ontology annotations
Aspect: biological process
Evidence codes: IC inferred by curator

The chemical reactions and pathways involving any pyrimidine nucleoside, one of a family of organic molecules consisting of a pyrimidine base covalently bonded to ribose (a ribonucleoside) or deoxyribose (a deoxyribonucleoside).

Genes annotated directly (2):
- SPOM_SPBC1861.05 (carbohydrate kinase): involved in, IC
- suc22 (ribonucleotide reductase small subunit Suc22): involved in, IC

Further genes annotated to more specific terms (7):
- pud1 (pseudouridine-5'-phosphatase Pud1)
- SPOM_SPBC800.11 (inosine-uridine-preferring nucleoside hydrolase)
- SPOM_SPCC1020.07 (pseudouridine-5'-phosphatase)
- cdd1 (cytidine deaminase Ccd1)
- urh2 (uridine ribohydrolase)
- urh1 (uridine ribohydrolase)
- ura5 (orotate phosphoribosyltransferase Ura5)

Identifier: GO:0006213
Synonyms: pyrimidine nucleoside metabolism
Parent terms: is a nucleoside metabolic process; is a pyrimidine-containing compound metabolic process
Child terms with annotated genes: pyrimidine deoxyribonucleoside metabolic process (1); pyrimidine ribonucleoside metabolic process (5); pyrimidine nucleoside biosynthetic process (4); pyrimidine nucleoside catabolic process (4)
